Set: abnormal emotion/affect behavior
Species: Homo sapiens
Database: Harmonizome dataset HPO Gene-Disease Associations
Description: An abnormality of emotional behaviour. (Human Phenotype Ontology, HP_0100851)
Link: http://compbio.charite.de/hpoweb/showterm?id=HP:0100851
Set type: phenotype
Association: gene-phenotype associations by mapping disease genes to disease phenotypes
Measurement: association by data aggregation

Genes (229):
ABCA12, ABCC8, ACOX1, ADCY5, ADSL, AFF2, AIP, ALDH5A1, ALPL, AMT, ANK3, AP1S2, AQP2, ARG1, ARSA, ASAH1, ASL, ASS1, ATP13A2, ATP1A3, ATP2A2, ATP5F1A, ATRX, ATXN10, AVPR2,
B4GALNT1, BCOR, BCS1L, C19orf12, C9orf72, CACNA1A, CCT5, CEP152, CHD7, CHMP2B, CLN3, CLN6, CLN8, COG4, COX10, COX15, CPOX, CPS1, CREBBP, CSF1R, CTSF, CUL4B, CYP27B1, DCTN1, DDC,
DEAF1, DHCR7, DNAJC5, DNMT1, DPAGT1, DRD2, ECM1, EHMT1, EIF2B1, EIF2B2, EIF2B3, EIF2B4, EIF2B5, ELP1, FBP1, FGF14, FIG4, FLII, FMO3, FMR1, FOXP1, FOXRED1, FTL, GABRD, GATA1,
GBA1, GCH1, GCSH, GJB2, GLDC, GM2A, GNAS, GRIA3, GRN, HDAC4, HDAC8, HERC2, HEXA, HLCS, HMBS, HSD17B10, HTT, IFIH1, IGF1R, INPP5E, JPH3, KANSL1, KCNAB2, KCNT1, KDM5C,
KMT2A, KNL1, KPTN, LEPR, LINS1, LORICRIN, MAN1B1, MANBA, MAOA, MAPT, MBD5, MECP2, MED12, MGAT2, MTPAP, NAA10, NAGLU, NAGS, NDE1, NDP, NDUFA10, NDUFA12, NDUFA2, NDUFA9, NDUFAF2,
NDUFAF6, NDUFS3, NDUFS4, NDUFS7, NDUFS8, NFIX, NGF, NIPBL, NKX2-1, NR3C1, NSDHL, NTRK1, OCRL, OTC, PAH, PAK3, PANK2, PARK7, PCDH19, PDE11A, PDGFB, PGK1, PIGL, PINK1, PLA2G6,
POLG, PPP2R2B, PPT1, PQBP1, PRDM16, PRF1, PRKACA, PRKAR1A, PRKCG, PRNP, PRODH, PRRT2, PSEN1, PTS, QDPR, RAI1, RBBP8, RPS6KA3, RRM2B, SATB2, SCN8A, SDHA, SDHB, SDHC, SDHD,
SEMA3E, SEPSECS, SGCE, SHANK3, SKI, SLC16A2, SLC20A2, SLC25A1, SLC25A19, SLC25A20, SLC2A1, SLC39A4, SLC46A1, SLC52A2, SLC6A19, SLC6A8, SLITRK1, SMARCA2, SPART, SPAST, SPG21, SPR, ST3GAL3, ST3GAL5, SUCLA2,
SURF1, SYN1, TARDBP, TBP, TBX1, TCF4, TCN2, TK2, TMCO1, TMEM231, TMEM237, TREM2, TTC19, TTI2, TWNK, TYROBP, UBE2A, UQCC2, UROC1, UROS, USP9X, VDR, VPS13A, VPS53, WDR45,
WDR62, WFS1, ZBTB20, ZFYVE26
